# chromatids

Organism: Homo sapiens
Source: Harmonizome dataset GeneRIF Biological Term Annotations
Set type: biological term
Association: gene-biological term associations from literature-supported statements describing functions of genes
Measurement: association by literature curation

Genes (11):
AURKB BUB1B CDK1 ERCC6L ESPL1 MAD2L1 MYBL2 PIM1 RBMX SPAG5 STAG2
